Organism: Sus scrofa
Source: Gene Ontology annotations
Aspect: cellular component
Evidence codes: IEA electronic annotation

Genes annotated directly (2):
- HSD17B8 (hydroxysteroid 17-beta dehydrogenase 8): part of, IEA
- LDHA (lactate dehydrogenase A): part of, IEA

Further genes annotated to more specific terms (148):
A0A8W4FJ79, COX7B, COX3, NDUFB6, NDUFC1, I3L7G3, DUOXA1, P4HA3, A0A287BND8, COX8C, COX6C, OGDHL, GMPR2, MTARC1, COXFA4, NDUFB1, UQCR10, NDUFS4, A0A8W4F9M6, NDUFS5, NDUFA11, A0A8D1YIM5, ND6, A0A8W4FNI8, NDUFS1,
PDHB, CYC1, NDUFV2, A0A8W4FFR2, CYBB, NDUFB10, NDUFB4, COX6A2, NDUFB3, DUOX1, NOX5, NDUFV1, KAT2A, ND1, CAT, A0A286ZVX2, SDHB, COX6B1, ND4L, BCKDHA, COX2, NDUFA13, HADHB, NDUFA3, NCF4,
NDUFS7, SDHC, SDHD, NDUFB11, ND3, UQCR11, CYBA, UQCRC2, DLST, DUOXA2, A0A8W4FK40, A0A8D1SQW2, DHTKD1, NDUFB5, UQCRFS1, COX6A1, COX7C, IDH3A, A0A8W4FKW4, A0A8W4FM77, OGDH, P4HB, KGD4, COX6B2, NDUFA12,
A0A287AX33, NDUFB8, NDUFS6, NDUFAB1, A0A5G2Q7V0, COX4I1, NDUFV3, NDUFS3, NCF1, NDUFA5, P4HA2, A0A8W4FJH2, LOC100519366, UQCRH, DLAT, COX7A1, COX1, NCF2, P4HA1, RRM1, NDUFS2, NDUFA8, COX8B, NDUFB7, NDUFAF2,
NOX1, COX8A, NOX4, NDUFA6, A0A286ZVG2, A0A5G2Q8K3, CYTB, NOX3, COX5A, NDUFA1, ND5, SDHA, AMT, UQCRB, PDK2, BCKDHB, DBT, PDHX, ND4, COX5B, GCSH, COX7A2L, A0A8W4FAU4, A0A287ABJ1, COX7B2,
DUOX2, LOC106507363, GMPR, PDHA1, DLD, COX4I2, ND2, NOXA1, NDUFA2, UQCRQ, A0A8W4F6I5, ABHD11, NOXO1, HADHA, A0A8W4F6P1, NDUFB2, CYB5B, NDUFA7, A0A4X1UTD2, CYB5R3, A0A4X1VN62, A0A8W4FFJ1, TXNRD1

GO term: oxidoreductase complex
Any protein complex that possesses oxidoreductase activity.
Identifier: GO:1990204
Synonyms: oxidation-reduction complex; redox complex
Parent terms: is a catalytic complex
Child terms with annotated genes: glycine cleavage complex (7); ribonucleoside-diphosphate reductase complex (1); procollagen-proline 4-dioxygenase complex (4); NADH dehydrogenase complex (52); fatty acid beta-oxidation multienzyme complex (2); NADPH oxidase complex (15); alpha-ketoacid dehydrogenase complex (16); isocitrate dehydrogenase complex (NAD+) (1); respiratory chain complex II (succinate dehydrogenase) (5); respiratory chain complex III (11); respiratory chain complex IV (27); catalase complex (1); thioredoxin-disulfide reductase complex (1); GMP reductase complex (2); nitric-oxide synthase complex (3)
